Disease: Boomerang dysplasia
Species: Drosophila melanogaster
Database: Alliance of Genome Resources disease annotations
Description: An osteochondrodysplasia that is characterized by severe dwarfism, dislocated joints, club feet, distinctive facies and dysplastic tubular bones with boomerang-like bowing, has material basis in heterozygous mutation in the FLNB gene on chromosome 3p14.
Identifier: DOID:0050680
Synonyms: boomerang-like skeletal dysplasia; dwarfism with short, bowed, rigid limbs and characteristic facies; Piepkorn dysplasia
Parent terms: is a osteochondrodysplasia; is a Facies; is a Dwarfism
Evidence codes: IEA electronic annotation

Associated genes (1):
- cher (cheerio): implicated via orthology, IEA based on FLNB (Hsa)
